heterochromatin
Aspergillus nidulans FGSC A4, Gene Ontology annotations

A compact and highly condensed form of chromatin that is refractory to transcription.

Identifier: GO:0000792
Synonyms: transcriptionally inactive chromatin; transcriptionally silent chromatin
Parent terms: is a chromatin
Child terms with annotated genes: pericentric heterochromatin (7); mating-type region heterochromatin (7); rDNA heterochromatin (5); subtelomeric heterochromatin (2); heterochromatin island (1)
Aspect: cellular component
Evidence codes: IBA biological aspect of ancestor; IEA electronic annotation

Genes annotated directly (2):
- ANIA_07723 (origin recognition complex subunit 2): is active in, IBA
- AN3737: is active in, IBA

Genes annotated directly: is active in, IEA (5):
ANIA_04265, hosA, ANIA_02491, ANIA_04399, ANIA_10635

Further genes annotated to more specific terms (11):
AN10449, AN1226, ANIA_00348, ANIA_01905, ANIA_02973, ANIA_08002, ANIA_10089, aof2, hdaA, spt4, spt6
